Organism: Bos taurus
Source: Gene Ontology annotations
Aspect: molecular function
Evidence codes: IEA electronic annotation; ISS sequence or structural similarity

Genes annotated directly (1):
- ALDH3A1: enables, IEA; ISS (occurs in cytosol)

Genes annotated directly: enables, IEA (5):
- ALDH1A1
- ALDH1A3
- ALDH1B1
- ALDH2
- ALDH3B1

Further genes annotated to more specific terms (12):
ALDH3A2 ALDH5A1 ALDH4A1 ALDH1L1 AKR1B1 ALDH7A1 ALDH8A1 DHRS4 ALDH1A2 ALDH9A1 ALDH16A1 ADH5

GO term: aldehyde dehydrogenase [NAD(P)+] activity
Catalysis of the reaction: an aldehyde + NAD(P)+ + H2O = an acid + NAD(P)H + H+.
Identifier: GO:0004030
Parent terms: is a oxidoreductase activity, acting on the aldehyde or oxo group of donors, NAD or NADP as acceptor
Child terms with annotated genes: aldehyde dehydrogenase (NAD+) activity (18); L-aminoadipate-semialdehyde dehydrogenase [NAD(P)+] activity (1); aldehyde dehydrogenase (NADP+) activity (1)
